# imipramine

Organism: Rattus norvegicus
Source: DrugCentral

Targets (40):
- Htr1b (5-hydroxytryptamine receptor 1B): pIC50 7.36; gpcr
- Adra1b (adrenoceptor alpha 1B): pKi 7.34; gpcr
- Adra2a (adrenoceptor alpha 2A): pKi 6.59; gpcr
- Adra2c (adrenoceptor alpha 2C): pKi 6.59; gpcr
- Htr2c (5-hydroxytryptamine receptor 2C): pIC50 7.36; gpcr
- Chrm3 (cholinergic receptor, muscarinic 3): pKi 7.19; gpcr
- Htr7 (5-hydroxytryptamine receptor 7): pIC50 7.36; gpcr
- Grin2b (glutamate ionotropic receptor NMDA type subunit 2B): pIC50 4.85; ion channel
- Grin2c (glutamate ionotropic receptor NMDA type subunit 2C): pIC50 4.85; ion channel
- Slc6a2 (solute carrier family 6 member 2): pKi 7.92; transporter
- Htr1d (5-hydroxytryptamine receptor 1D): pIC50 7.36; gpcr
- Adra1a (adrenoceptor alpha 1A): pIC50 8.77; gpcr
- Htr5b (5-hydroxytryptamine (serotonin) receptor 5B): pIC50 7.36; gpcr
- Chrm4 (cholinergic receptor, muscarinic 4): pKi 7.19; gpcr
- Drd2 (dopamine receptor D2): pIC50 6.19; gpcr
- Htr2a (5-hydroxytryptamine receptor 2A): pIC50 7.36; gpcr
- Drd4 (dopamine receptor D4): pIC50 6.19; gpcr
- Grin1 (glutamate ionotropic receptor NMDA type subunit 1): pIC50 4.85; ion channel
- Chrm1 (cholinergic receptor, muscarinic 1): pKi 7.19; gpcr
- Htr5a (5-hydroxytryptamine receptor 5A): pIC50 7.36; gpcr
- Drd3 (dopamine receptor D3): pIC50 6.19; gpcr
- Slc6a4 (solute carrier family 6 member 4): pKi 7.38; transporter
- Htr2b (5-hydroxytryptamine receptor 2B): pIC50 7.36; gpcr
- Grin2a (glutamate ionotropic receptor NMDA type subunit 2A): pIC50 4.85; ion channel
- Htr1f (5-hydroxytryptamine receptor 1F): pIC50 7.36; gpcr
- Htr3a (5-hydroxytryptamine receptor 3A): pIC50 7.36; gpcr
- Drd5 (dopamine receptor D5): pIC50 6.19; gpcr
- Hrh1 (histamine receptor H 1): pIC50 10.22; gpcr
- Grin3b (glutamate ionotropic receptor NMDA type subunit 3B): pIC50 4.85; ion channel
- Adra2b (adrenoceptor alpha 2B): pKi 6.59; gpcr
- Chrm5 (cholinergic receptor, muscarinic 5): pIC50 6.52; gpcr
- Grin3a (glutamate ionotropic receptor NMDA type subunit 3A): pIC50 4.85; ion channel
- Adra1d (adrenoceptor alpha 1D): pKi 7.34; gpcr
- Htr1a (5-hydroxytryptamine receptor 1A): pIC50 7.36; gpcr
- Htr6 (5-hydroxytryptamine receptor 6): pIC50 7.36; gpcr
- Chrm2 (cholinergic receptor, muscarinic 2): pKi 7.19; gpcr
- Htr4 (5-hydroxytryptamine receptor 4): pIC50 7.36; gpcr
- Drd1 (dopamine receptor D1): pIC50 6.19; gpcr
- Grin2d (glutamate ionotropic receptor NMDA type subunit 2D): pIC50 4.85; ion channel
- Htr3b (5-hydroxytryptamine receptor 3B): pIC50 7.36; gpcr
